ptx2 pulldown
Homo sapiens, Enrichr library Enrichr Users Contributed Lists 2020

Set type: gene lists contributed by users
Resource: https://maayanlab.cloud/Enrichr

Genes (48):
MAPRE3 CSNK2A2 PPA2 HNRNPA1L2 NUBPL HAGH RSU1 ESD COPS7A MLC1 CBR3 KRT77 PRPS2 GNPDA1 FDPS ATP2B2 NPM1 RPUSD3 PYCR2 HMGCL MGLL CACNG3 HACD3 HNRNPH3 KCNJ10
ASAH1 EEF1A1 IBA57 HNRNPA1 PMM1 CA2 GPD1L GAPDHS TUBA4A HIBADH EIF3I MTAP TUBA1C SUCLG1 EEF1A1P5 ISOC1 CNTN1 QKI MTFR1L PEF1 HNRNPA1L3 PRKACB CAB39
